Gene set: Who Glioma
Species: Homo sapiens
Database: Harmonizome dataset DisGeNET Gene-Disease Associations
Link: https://www.disgenet.org/browser/0/1/0/C4287997
Set type: disease
Association: gene-disease associations curated from genetic association studies
Measurement: genetic association by data aggregation from genome-wide association and other genetic association studies

Genes (16):
GSTK1, PTEN, PTPN6, LAMC2, SLC12A2, IGFBP3, ANGPT2, CSF2, IDH1, CD40, MGMT, IDH2, NR2F2, HPGDS, SLCO6A1, LAMA4
